# A2058

Organism: Homo sapiens
Source: Harmonizome dataset GDSC Cell Line Gene Expression Profiles
Set type: cell line
Association: gene-cell line associations by differential expression of gene across cell lines
Measurement: gene expression by microarray

Human skin melanoma cell line, established from a 43 years adult caucasian male. (BRENDA Tissue and Enzyme Source Ontology, BTO_0002975)

High expression (123):
- PDE3A (phosphodiesterase 3A)
- UGGT1 (UDP-glucose glycoprotein glucosyltransferase 1)
- DNAJC3 (DnaJ heat shock protein family (Hsp40) member C3)
- THBS2 (thrombospondin 2)
- MANF (mesencephalic astrocyte derived neurotrophic factor)
- TOR1AIP1 (torsin 1A interacting protein 1)
- DAAM2 (dishevelled associated activator of morphogenesis 2)
- MYBPC1 (myosin binding protein C1)
- CREM (cAMP responsive element modulator)
- CDH19 (cadherin 19)
- CTLA4 (cytotoxic T-lymphocyte associated protein 4)
- CDKN1C (cyclin dependent kinase inhibitor 1C)
- TMEM50B (transmembrane protein 50B)
- LSAMP (limbic system associated membrane protein)
- EN2 (engrailed homeobox 2)
- TYR (tyrosinase)
- TRIM62 (tripartite motif containing 62)
- SLC39A6 (solute carrier family 39 member 6)
- SFT2D2 (SFT2 domain containing 2)
- MOCOS (molybdenum cofactor sulfurase)
- RASSF8 (Ras association domain family member 8)
- SLC31A1 (solute carrier family 31 member 1)
- DYNLT3 (dynein light chain Tctex-type 3)
- NIPAL3 (NIPA like domain containing 3)
- PPY2P (pancreatic polypeptide 2, pseudogene)
- ANKRD28 (ankyrin repeat domain 28)
- ASH1L (ASH1 like histone lysine methyltransferase)
- PDIA4 (protein disulfide isomerase family A member 4)
- SNCA (synuclein alpha)
- RASIP1 (Ras interacting protein 1)
- CD200 (CD200 molecule)
- NNT (nicotinamide nucleotide transhydrogenase)
- SLC26A2 (solute carrier family 26 member 2)
- WFDC1 (WAP four-disulfide core domain 1)
- CRELD1 (CRELD disulfide isomerase 1)
- UBXN8 (UBX domain protein 8)
- MOXD1 (monooxygenase DBH like 1)
- TPST1 (tyrosylprotein sulfotransferase 1)
- ALG5 (ALG5 dolichyl-phosphate beta-glucosyltransferase)
- SDF2L1 (stromal cell derived factor 2 like 1)
- CTNNB1 (catenin beta 1)
- HEY1 (hes related family bHLH transcription factor with YRPW motif 1)
- CTRB2 (chymotrypsinogen B2)
- SERPIND1 (serpin family D member 1)
- FOLH1 (folate hydrolase 1)
- CRELD2 (CRELD disulfide isomerase 2)
- GPR32 (G protein-coupled receptor 32)
- FNDC3A (fibronectin type III domain containing 3A)
- NR2E1 (nuclear receptor subfamily 2 group E member 1)
- RAP2A (RAP2A, member of RAS oncogene family)
- MPZ (myelin protein zero)
- AGPAT1 (1-acylglycerol-3-phosphate O-acyltransferase 1)
- CPQ (carboxypeptidase Q)
- CSPG4 (chondroitin sulfate proteoglycan 4)
- SRGAP2 (SLIT-ROBO Rho GTPase activating protein 2)
- TLR4 (toll like receptor 4)
- PDIA3 (protein disulfide isomerase family A member 3)
- MATN1 (matrilin 1)
- PCYT1A (phosphate cytidylyltransferase 1A, choline)
- CDKN2B (cyclin dependent kinase inhibitor 2B)
- BTD (biotinidase)
- PRRG3 (proline rich and Gla domain 3)
- EYA1 (EYA transcriptional coactivator and phosphatase 1)
- LAMA1 (laminin subunit alpha 1)
- GTF2F2 (general transcription factor IIF subunit 2)
- MMP8 (matrix metallopeptidase 8)
- PHF10 (PHD finger protein 10)
- NOX4 (NADPH oxidase 4)
- KCNH4 (potassium voltage-gated channel subfamily H member 4)
- KHDRBS3 (KH RNA binding domain containing, signal transduction associated 3)
- BCAP29 (B cell receptor associated protein 29)
- GPR25 (G protein-coupled receptor 25)
- FGF7 (fibroblast growth factor 7)
- HSPH1 (heat shock protein family H (Hsp110) member 1)
- CHPT1 (choline phosphotransferase 1)
- SRY (sex determining region Y)
- ATF6B (activating transcription factor 6 beta)
- AGA (aspartylglucosaminidase)
- COL15A1 (collagen type XV alpha 1 chain)
- PDK4 (pyruvate dehydrogenase kinase 4)
- TMX2 (thioredoxin related transmembrane protein 2)
- EFNA5 (ephrin A5)
- SARAF (store-operated calcium entry associated regulatory factor)
- CHRNB2 (cholinergic receptor nicotinic beta 2 subunit)
- C1QTNF3 (C1q and TNF related 3)
- NLGN1 (neuroligin 1)
- SETX (senataxin)
- SEMA3B (semaphorin 3B)
- MOSPD2 (motile sperm domain containing 2)
- SMPDL3A (sphingomyelin phosphodiesterase acid like 3A)
- SGK3 (serum/glucocorticoid regulated kinase family member 3)
- ABCA8 (ATP binding cassette subfamily A member 8)
- ONECUT1 (one cut homeobox 1)
- GAS7 (growth arrest specific 7)
- QPCT (glutaminyl-peptide cyclotransferase)
- NR4A2 (nuclear receptor subfamily 4 group A member 2)
- PDIA6 (protein disulfide isomerase family A member 6)
- PLA2G7 (phospholipase A2 group VII)
- PRKD3 (protein kinase D3)
- MCTP2 (multiple C2 and transmembrane domain containing 2)
- HHEX (hematopoietically expressed homeobox)
- GABRG3 (gamma-aminobutyric acid type A receptor subunit gamma3)
- GPD2 (glycerol-3-phosphate dehydrogenase 2)
- XYLB (xylulokinase)
- ART3 (ADP-ribosyltransferase 3 (inactive))
- EPB41L3 (erythrocyte membrane protein band 4.1 like 3)
- RDX (radixin)
- ATOX1 (antioxidant 1 copper chaperone)
- HAPLN2 (hyaluronan and proteoglycan link protein 2)
- ZFY (zinc finger protein Y-linked)
- ITGB3 (integrin subunit beta 3)
- STT3A (STT3 oligosaccharyltransferase complex catalytic subunit A)
- PARP4 (poly(ADP-ribose) polymerase family member 4)
- EGLN1 (egl-9 family hypoxia inducible factor 1)
- ACTL7A (actin like 7A)
- MYEF2 (myelin expression factor 2)
- SCRG1 (stimulator of chondrogenesis 1)
- PDE4B (phosphodiesterase 4B)
- AEBP1 (AE binding protein 1)
- FRMD4A (FERM domain containing 4A)
- WARS1 (tryptophanyl-tRNA synthetase 1)
- ERO1B (endoplasmic reticulum oxidoreductase 1 beta)
- MMP1 (matrix metallopeptidase 1)

Low expression (123):
SEMA4G TSKS EIF3G SUGP1 MRPL4 OSBPL2 RNASE2 GPX2 PEG3 CRABP2 GRK3 CLDN3 GPX4 SF3A2 NDUFS7 FBXL12 UBL5 ECSIT KHDRBS1 ACSL5 COL4A3 POU2F1 LIME1 CACNA2D2 IFT122
COL8A1 WDR18 SNAPC2 RPS21 ELMO3 ATP5F1D PRM1 CPN2 ANKRD2 LPAR2 GFER POLR2E JPT1 TYK2 EBNA1BP2 REEP4 NELFB EPS15P1 B3GNT4 BAGE H3C2 SPAG8 H2AC18 NEK9 HNF1A
PPFIA3 TUT1 SAP30BP HDLBP LOC81691 CIRBP SETD1A SAMSN1 SERPINB13 PDK1 PRKX NACA2 IKBKG RAPGEFL1 SARDH THOC6 BCKDHA GRK6 GYPB KDM8 GRIA3 CPEB3 CRHR2 CCNG2 DOK2
TIMM17B ELOA2 NOC4L CARM1 HAO1 MDH2 LOC390998 IL1RAPL2 BMP8A KLF10 KCNN2 CCR4 PSMB1 HOXD1 ENPP4 PPP2R3B SLC35F5 ACADSB ARID3A XKR8 FRS3 FCHO1 CCDC88C H2AC8 ADGRB3
LRTOMT MAPK8IP3 GAR1 RPS15 FLJ11292 L2HGDH IMPG2 SVEP1 RALGDS PSMD3 NRBP1 PPIH NSUN6 POU2F3 ACTR5 SLC38A1 TNFSF18 HIF3A FGF21 PICK1 PITX1 CSNK2A1 H2AC17
